# CACNA1I

Organism: Homo sapiens
Source: Harmonizome dataset Pathway Commons Protein-Protein Interactions
Set type: interacting protein
Association: protein-protein associations from low-throughput or high-throughput protein-protein interaction data
Measurement: association by data aggregation

calcium channel, voltage-dependent, T type, alpha 1I subunit. This gene encodes the pore-forming alpha subunit of a voltage gated calcium channel. The encoded protein is a member of a subfamily of calcium channels referred to as is a low voltage-activated, T-type, calcium channel. The channel encoded by this protein is characterized by a slower activation and inactivation compared to other T-type calcium channels. This protein may be involved in calcium signaling in neurons. Alternate splicing results in multiple transcript variants. [provided by RefSeq, Oct 2011] (NCBI Entrez Gene Database, 8911)

Genes (126):
- FGA (fibrinogen alpha chain)
- ITIH1 (inter-alpha-trypsin inhibitor heavy chain 1)
- AHSG (alpha 2-HS glycoprotein)
- APOE (apolipoprotein E)
- SH3BP5 (SH3 domain binding protein 5)
- NPHS1 (NPHS1 adhesion molecule, nephrin)
- IGHG1 (immunoglobulin heavy constant gamma 1 (G1m marker))
- PEG3 (paternally expressed 3)
- DERL1 (derlin 1)
- CEP44 (centrosomal protein 44)
- PPBP (pro-platelet basic protein)
- KRT5 (keratin 5)
- RESF1 (retroelement silencing factor 1)
- OBSL1 (obscurin like cytoskeletal adaptor 1)
- PHC3 (polyhomeotic homolog 3)
- IGKC (immunoglobulin kappa constant)
- SPAST (spastin)
- SPATA31A7 (SPATA31 subfamily A member 7)
- GABBR1 (gamma-aminobutyric acid type B receptor subunit 1)
- GSN (gelsolin)
- TRAPPC11 (trafficking protein particle complex subunit 11)
- CFB (complement factor B)
- MYLK3 (myosin light chain kinase 3)
- LDB3 (LIM domain binding 3)
- AMPD3 (adenosine monophosphate deaminase 3)
- NCOA3 (nuclear receptor coactivator 3)
- KRT16 (keratin 16)
- KRT10 (keratin 10)
- KCNMA1 (potassium calcium-activated channel subfamily M alpha 1)
- ITGA2 (integrin subunit alpha 2)
- KLK3 (kallikrein related peptidase 3)
- TSC22D1 (TSC22 domain family member 1)
- OR2T6 (olfactory receptor family 2 subfamily T member 6)
- CABLES1 (Cdk5 and Abl enzyme substrate 1)
- TIAM1 (TIAM Rac1 associated GEF 1)
- RANBP3 (RAN binding protein 3)
- CDC45 (cell division cycle 45)
- RLF (RLF zinc finger)
- KRT14 (keratin 14)
- ZNF232 (zinc finger protein 232)
- CST3 (cystatin C)
- PDZRN4 (PDZ domain containing ring finger 4)
- DMD (dystrophin)
- ZNF292 (zinc finger protein 292)
- PF4V1 (platelet factor 4 variant 1)
- THRAP3 (thyroid hormone receptor associated protein 3)
- PLAG1 (PLAG1 zinc finger)
- F2 (coagulation factor II, thrombin)
- DICER1 (dicer 1, ribonuclease III)
- APOC1 (apolipoprotein C1)
- PALB2 (partner and localizer of BRCA2)
- MYL4 (myosin light chain 4)
- KRT9 (keratin 9)
- CATSPER1 (cation channel sperm associated 1)
- KRT6A (keratin 6A)
- AGA (aspartylglucosaminidase)
- GCN1 (GCN1 activator of EIF2AK4)
- ALB (albumin)
- QTRT2 (queuine tRNA-ribosyltransferase accessory subunit 2)
- SLC1A5 (solute carrier family 1 member 5)
- TTR (transthyretin)
- SLC9A8 (solute carrier family 9 member A8)
- ITGB5 (integrin subunit beta 5)
- TTN (titin)
- EXOC6 (exocyst complex component 6)
- CLCA2 (chloride channel accessory 2)
- SCN5A (sodium voltage-gated channel alpha subunit 5)
- CDCP1 (CUB domain containing protein 1)
- APOC2 (apolipoprotein C2)
- SORBS3 (sorbin and SH3 domain containing 3)
- APOA2 (apolipoprotein A2)
- IGHG2 (immunoglobulin heavy constant gamma 2 (G2m marker))
- ATM (ATM serine/threonine kinase)
- KRT1 (keratin 1)
- APOC3 (apolipoprotein C3)
- TLN2 (talin 2)
- GFAP (glial fibrillary acidic protein)
- SLA2 (Src like adaptor 2)
- CNOT1 (CCR4-NOT transcription complex subunit 1)
- PRSS3 (serine protease 3)
- RYR2 (ryanodine receptor 2)
- F7 (coagulation factor VII)
- CHKB (choline kinase beta)
- CFD (complement factor D)
- RANBP2 (RAN binding protein 2)
- PCDH1 (protocadherin 1)
- DCD (dermcidin)
- PDE4B (phosphodiesterase 4B)
- FN1 (fibronectin 1)
- CFH (complement factor H)
- CAMTA1 (calmodulin binding transcription activator 1)
- JARID2 (jumonji and AT-rich interaction domain containing 2)
- ST13 (ST13 Hsp70 interacting protein)
- PLA2G4F (phospholipase A2 group IVF)
- KIAA0232 (KIAA0232)
- SGO2 (shugoshin 2)
- GARIN5B (golgi associated RAB2 interactor family member 5B)
- CROT (carnitine O-octanoyltransferase)
- OR3A2 (olfactory receptor family 3 subfamily A member 2)
- CRB1 (crumbs cell polarity complex component 1)
- APOA1 (apolipoprotein A1)
- CATSPER2 (cation channel sperm associated 2)
- TTPAL (alpha tocopherol transfer protein like)
- PCED1B (PC-esterase domain containing 1B)
- GRAP2 (GRB2 related adaptor protein 2)
- ADRA1B (adrenoceptor alpha 1B)
- SERPING1 (serpin family G member 1)
- SETX (senataxin)
- GJC2 (gap junction protein gamma 2)
- MIA2 (MIA SH3 domain ER export factor 2)
- AP4E1 (adaptor related protein complex 4 subunit epsilon 1)
- OR8D2 (olfactory receptor family 8 subfamily D member 2)
- APOA4 (apolipoprotein A4)
- SACS (sacsin molecular chaperone)
- DGKG (diacylglycerol kinase gamma)
- LAT (linker for activation of T cells)
- AP1M1 (adaptor related protein complex 1 subunit mu 1)
- HP (haptoglobin)
- SCAF1 (SR-related CTD associated factor 1)
- SLC25A13 (solute carrier family 25 member 13)
- IGDCC4 (immunoglobulin superfamily DCC subclass member 4)
- KRT13 (keratin 13)
- HPX (hemopexin)
- KRT6B (keratin 6B)
- NLRC4 (NLR family CARD domain containing 4)
- DDB1 (damage specific DNA binding protein 1)

Link: http://www.ncbi.nlm.nih.gov/gene/8911
